microRNA set: protein kinase A catalytic subunit binding (GO:0034236)
Species: Homo sapiens
Database: miEAA, GO Annotations indirect mature

microRNAs (327):
hsa-miR-377-5p, hsa-miR-3689b-3p, hsa-miR-149-5p, hsa-miR-519e-5p, hsa-miR-6515-3p, hsa-miR-654-5p, hsa-miR-1908-5p, hsa-miR-6787-3p, hsa-miR-369-3p, hsa-miR-663a, hsa-miR-3125, hsa-miR-335-5p, hsa-miR-526b-3p, hsa-miR-6787-5p, hsa-miR-8064, hsa-miR-942-5p, hsa-miR-3065-3p, hsa-miR-4496, hsa-miR-6769a-5p, hsa-miR-16-5p, hsa-miR-541-3p, hsa-miR-2113, hsa-miR-6511b-5p, hsa-miR-4423-5p, hsa-miR-9500,
hsa-miR-548h-3p, hsa-miR-6818-5p, hsa-miR-1296-5p, hsa-miR-15b-5p, hsa-miR-515-3p, hsa-miR-4294, hsa-miR-664b-3p, hsa-miR-199a-5p, hsa-miR-552-5p, hsa-miR-3910, hsa-miR-5697, hsa-miR-4666a-3p, hsa-miR-7113-3p, hsa-miR-26a-1-3p, hsa-miR-1185-1-3p, hsa-miR-4726-3p, hsa-miR-30c-2-3p, hsa-miR-1273h-5p, hsa-miR-374b-5p, hsa-miR-513a-3p, hsa-miR-30b-3p, hsa-miR-6840-3p, hsa-miR-7849-3p, hsa-miR-206, hsa-miR-513c-3p,
hsa-miR-4505, hsa-miR-550a-3p, hsa-miR-3651, hsa-miR-3714, hsa-miR-3180-3p, hsa-miR-3660, hsa-miR-6890-3p, hsa-miR-7113-5p, hsa-miR-6871-5p, hsa-miR-6086, hsa-miR-6864-3p, hsa-miR-548x-3p, hsa-miR-3606-3p, hsa-miR-592, hsa-miR-506-3p, hsa-miR-329-3p, hsa-miR-105-5p, hsa-miR-1246, hsa-miR-367-5p, hsa-miR-25-3p, hsa-miR-101-5p, hsa-miR-9-5p, hsa-miR-30b-5p, hsa-miR-5787, hsa-miR-655-5p,
hsa-miR-6730-3p, hsa-miR-5196-3p, hsa-miR-210-3p, hsa-miR-24-3p, hsa-miR-1910-5p, hsa-miR-3194-3p, hsa-miR-4766-5p, hsa-miR-608, hsa-miR-5691, hsa-miR-873-5p, hsa-miR-186-5p, hsa-miR-30c-5p, hsa-miR-3194-5p, hsa-miR-140-5p, hsa-let-7c-5p, hsa-miR-4747-3p, hsa-miR-495-3p, hsa-miR-939-3p, hsa-let-7b-5p, hsa-miR-197-3p, hsa-miR-887-5p, hsa-miR-129-2-3p, hsa-miR-323a-3p, hsa-miR-92a-2-5p, hsa-miR-6779-3p,
hsa-miR-6859-5p, hsa-miR-6879-3p, hsa-miR-3916, hsa-miR-3622b-5p, hsa-miR-147b-3p, hsa-let-7f-2-3p, hsa-miR-29b-3p, hsa-miR-328-3p, hsa-miR-4687-5p, hsa-miR-425-5p, hsa-miR-6892-3p, hsa-miR-615-3p, hsa-miR-6773-3p, hsa-miR-8485, hsa-let-7f-1-3p, hsa-miR-17-5p, hsa-miR-5696, hsa-miR-20a-5p, hsa-miR-548am-3p, hsa-miR-1180-3p, hsa-miR-2276-5p, hsa-miR-192-5p, hsa-miR-6779-5p, hsa-miR-215-5p, hsa-miR-503-5p,
hsa-miR-20b-5p, hsa-miR-203a-3p, hsa-miR-3689a-3p, hsa-miR-7162-3p, hsa-miR-1283, hsa-miR-3173-5p, hsa-miR-651-3p, hsa-miR-99b-3p, hsa-miR-4786-5p, hsa-miR-548ae-3p, hsa-miR-3679-3p, hsa-miR-4258, hsa-miR-139-3p, hsa-miR-1323, hsa-miR-30a-5p, hsa-miR-15a-5p, hsa-miR-548bb-3p, hsa-miR-324-3p, hsa-miR-30e-5p, hsa-miR-646, hsa-miR-7515, hsa-miR-92b-5p, hsa-miR-1277-5p, hsa-miR-6769b-5p, hsa-miR-33a-3p,
hsa-miR-451b, hsa-miR-4768-5p, hsa-miR-133a-3p, hsa-miR-6753-3p, hsa-miR-671-5p, hsa-miR-6504-3p, hsa-let-7b-3p, hsa-miR-101-3p, hsa-miR-6501-5p, hsa-miR-744-3p, hsa-miR-548n, hsa-miR-548d-3p, hsa-miR-6783-3p, hsa-miR-4691-5p, hsa-miR-26b-5p, hsa-miR-6852-5p, hsa-miR-579-3p, hsa-miR-409-3p, hsa-miR-4526, hsa-miR-6838-5p, hsa-miR-1343-3p, hsa-miR-6505-5p, hsa-miR-6811-5p, hsa-miR-616-5p, hsa-miR-3151-5p,
hsa-miR-24-2-5p, hsa-miR-17-3p, hsa-miR-3677-5p, hsa-miR-4652-3p, hsa-miR-383-3p, hsa-miR-769-3p, hsa-miR-92a-1-5p, hsa-miR-409-5p, hsa-miR-497-5p, hsa-miR-519d-3p, hsa-miR-505-3p, hsa-miR-1260b, hsa-miR-106a-5p, hsa-miR-33b-3p, hsa-miR-18a-5p, hsa-miR-1297, hsa-miR-4469, hsa-miR-129-1-3p, hsa-miR-6804-5p, hsa-miR-548j-3p, hsa-miR-4674, hsa-miR-6816-5p, hsa-miR-1257, hsa-miR-4643, hsa-miR-3148,
hsa-miR-6799-3p, hsa-miR-5087, hsa-miR-548aq-3p, hsa-miR-1233-5p, hsa-miR-6780a-5p, hsa-miR-136-5p, hsa-miR-6788-5p, hsa-miR-3672, hsa-miR-580-5p, hsa-miR-2392, hsa-miR-205-5p, hsa-miR-6745, hsa-miR-222-3p, hsa-miR-548e-5p, hsa-miR-4707-3p, hsa-miR-92a-3p, hsa-miR-590-3p, hsa-miR-27a-3p, hsa-miR-6867-3p, hsa-miR-346, hsa-miR-6833-3p, hsa-miR-374a-5p, hsa-miR-362-3p, hsa-miR-1247-5p, hsa-miR-29a-3p,
hsa-miR-200c-5p, hsa-miR-515-5p, hsa-miR-1304-3p, hsa-miR-548c-3p, hsa-miR-4789-5p, hsa-miR-6884-3p, hsa-miR-224-5p, hsa-miR-548az-5p, hsa-miR-26a-5p, hsa-miR-5196-5p, hsa-miR-1236-3p, hsa-miR-204-5p, hsa-miR-6815-3p, hsa-miR-6805-3p, hsa-miR-5692b, hsa-miR-8069, hsa-miR-769-5p, hsa-miR-519e-3p, hsa-miR-4651, hsa-miR-6742-3p, hsa-miR-654-3p, hsa-miR-4762-5p, hsa-miR-6719-3p, hsa-miR-30d-5p, hsa-miR-4425,
hsa-miR-24-1-5p, hsa-miR-6083, hsa-miR-410-3p, hsa-miR-184, hsa-miR-548o-3p, hsa-miR-3658, hsa-miR-4524a-3p, hsa-miR-338-5p, hsa-miR-98-3p, hsa-miR-218-5p, hsa-miR-6792-3p, hsa-miR-6499-3p, hsa-miR-195-5p, hsa-miR-4793-5p, hsa-miR-501-5p, hsa-miR-5011-5p, hsa-miR-124-3p, hsa-miR-29a-5p, hsa-miR-3689c, hsa-miR-6856-5p, hsa-miR-544b, hsa-miR-6758-5p, hsa-miR-548z, hsa-miR-6728-3p, hsa-miR-5692c,
hsa-miR-1915-3p, hsa-miR-6777-3p, hsa-miR-4465, hsa-miR-4743-3p, hsa-miR-377-3p, hsa-miR-20a-3p, hsa-miR-4287, hsa-miR-1185-2-3p, hsa-miR-1267, hsa-miR-378g, hsa-miR-3180, hsa-miR-524-5p, hsa-miR-548t-5p, hsa-miR-642a-5p, hsa-miR-4302, hsa-miR-6760-3p, hsa-let-7a-3p, hsa-miR-6844, hsa-miR-138-5p, hsa-miR-93-5p, hsa-miR-4524b-5p, hsa-miR-4684-5p, hsa-miR-485-3p, hsa-miR-106b-5p, hsa-miR-182-5p,
hsa-miR-4747-5p, hsa-miR-183-5p, hsa-miR-103a-3p, hsa-miR-532-3p, hsa-miR-96-5p, hsa-miR-877-3p, hsa-miR-4524a-5p, hsa-miR-190a-3p, hsa-miR-3196, hsa-miR-155-5p, hsa-miR-4437, hsa-miR-145-5p, hsa-miR-424-5p, hsa-miR-6749-3p, hsa-miR-6768-3p, hsa-miR-548ac, hsa-miR-548aj-3p, hsa-miR-4685-3p, hsa-miR-4772-3p, hsa-miR-1-3p, hsa-miR-6764-5p, hsa-miR-363-5p, hsa-miR-5683, hsa-miR-744-5p, hsa-miR-30c-1-3p,
hsa-miR-6809-3p, hsa-miR-548ah-3p
